Organism: Homo sapiens
Source: Enrichr library Rare Diseases AutoRIF Gene Lists
Set type: genes associated with a disease
Resource: https://amp.pharm.mssm.edu/geneshot/

Genes (26):
ARHGEF6 RNASE1 ARID1B MAL SMARCE1 PAK3 PIM1 MTA1 PHF6 SMARCB1 SMARCA4 RHO F9 ARID1A FGF8 SMARCA2 FAU RBBP4 SOX3 ARHGEF1 MYC FGF13 SOX11 CSPG5 PAF1
NOTCH1

Set: Borjeson-Forssman-Lehmann syndrome
